dichotomous subdivision of an epithelial terminal unit
Homo sapiens, Harmonizome dataset GO Biological Process Annotations

The process in which an epithelial cord, rod or tube bifurcates at its end. (Gene Ontology, GO_0060600)

Link: http://amigo.geneontology.org/amigo/term/GO:0060600
Set type: biological process
Association: gene-biological process associations from curated gene annotations
Measurement: association by literature curation

Genes (11):
- AREG (amphiregulin)
- CELSR1 (cadherin EGF LAG seven-pass G-type receptor 1)
- CTSH (cathepsin H)
- FOXD1 (forkhead box D1)
- NRP1 (neuropilin 1)
- PLXNA1 (plexin A1)
- PLXND1 (plexin D1)
- SEMA3A (semaphorin 3A)
- SEMA3C (semaphorin 3C)
- TFAP2C (transcription factor AP-2 gamma)
- VANGL2 (VANGL planar cell polarity protein 2)
